Organism: Homo sapiens
Source: Harmonizome dataset HPO Gene-Disease Associations
Set type: phenotype
Association: gene-phenotype associations by mapping disease genes to disease phenotypes
Measurement: association by data aggregation

Genes (32):
ANK2 NEXN TLL1 LMNA PRKAG2 CACNA1C MYOZ2 NUP155 DTNA CACNB2 NPPA KCNJ2 NKX2-5 KCNQ1 KCNA5 RYR2 KCNJ5 SCN5A ABCC9 CAVIN1 KCNE2 GATAD1 HCN4 GJA5 PLN
SCN4B TNNT2 TNNI3 TMEM43 DMPK CSRP3 SMAD3

Gene list: atrial fibrillation
A heart conduction disease that is characterized by uncoordinated electrical activity in the heart's upper chambers (the atria), which causes the heartbeat to become fast and irregular and has symptoms palpitations, weakness, fatigue, lightheadedness, dizziness, confusion, shortness of breath and chest pain. (Human Disease Ontology, DOID_0060224)
Link: http://compbio.charite.de/hpoweb/showterm?id=HP:0005110
